# condensed mesenchymal cell proliferation

Organism: Mus musculus
Source: Gene Ontology annotations
Aspect: biological process
Evidence codes: IEA electronic annotation; IGI genetic interaction; IMP mutant phenotype

The multiplication or reproduction of cells, resulting in the expansion of a condensed mesenchymal cell population. A condensed mesenchymal cell population is a population of adherent mesenchymal cells.

Genes annotated directly (4):
- Dchs1 (dachsous cadherin related 1): acts upstream of or within, IGI with Dchs2 PMID:26116661; IMP PMID:26116661 | involved in, IEA
- Dchs2 (dachsous cadherin related 2): acts upstream of or within, IGI with Dchs1 PMID:26116661 | involved in, IEA
- Fat4 (FAT atypical cadherin 4): acts upstream of or within, IGI with Six2 PMID:26116661; IMP PMID:26116661 | involved in, IEA
- Six2 (sine oculis-related homeobox 2): acts upstream of or within, IGI with Fat4 PMID:26116661

Identifier: GO:0072137
Parent terms: is a mesenchymal cell proliferation
